# MTERF1 (mitochondrial transcription termination factor 1)

Organism: Homo sapiens
Source: ChEA3 tissue library, innate immunity
Content: genes co-expressed with the factor in samples of this tissue

Co-expressed genes (300):
CYP4B1 DCLRE1C SUN3 THAP6 PCDHGB8P ZNF141 NPIPB8 AC004076.7 SPDYE21 NOSTRIN RBM48 ARGFX IMMP1L RP11-23E10.4 NVL RPS15AP16 AC002429.5 USP9YP4 ZNF563 CTD-2026D20.3 DEUP1 FANCM ORC3 LURAP1 ABCF2
NMUR1 PPIAL4E BTNL9 AC005086.3 NOP2 HCAR1 FAM86B3P FBXO24 SHCBP1L DIS3 CENPL AC009967.3 SAXO5 NPAP1 CALM2P2 CTB-167G5.6 TMEM209 NIFKP4 NIF3L1 ZNF816 MTERF3 PATE4 LEAP2 MISP ZNF468
TACR2 FGF22 KCNK3 AC068044.1 GEMIN2 DDX18P1 RPL18P10 CYP3A43 RP1-228H13.1 FSAF1 RAD51B MPP4 FCRL1 SAMD15 OR8S1 VPS33A CEP57L1 RP11-526D8.11 NCBP1 MED21 RP11-644F5.10 LRRC34 ESR2 ANAPC5 WDR55
UTP23 C2orf15 TMEM40 ACTG1P9 CASQ2 SHLD2P3 ZNF239 MRPL30 ZG16 ANKUB1 MAB21L4 PTPRB SDHAF3 DHODH RP11-454F8.2 MRPS18B ARL17B ZBTB3 ETF1P2 TERB2 BEST3 FCRLA NIP7 SPATA3 METTL15
CSTL1 PRIM1 CSRP3 LINC00674 SPDYE1 ASB4 CCDC148 FAM227B ACTR6 DDX55 PFN1P8 NANP DNA2 HARBI1 TDP1 CRYZP1 GCFC2 ACTR3C RWDD2B TEX13C GPN1 MPHOSPH9 SDAD1 IKZF3 CFAP299
BMP3 COG2 POLA2 FASTKD2 ACAP1 RP11-124D2.7 NCMAP RP11-835E18.4 RP4-701O16.5 ZC3H12B IRAK4 SPDYE2 SULT2A1 OPN1SW CENPI ZNF107 RPS3AP5 NUP133 CCDC91 SMYD4 ZNF280C AL513412.1 METTL25 SEC22A CNGB1
CBX3P2 IMPG2 RPL30P11 KBTBD12 RP11-551L14.4 FMO6P CDKL3 XXBAC-BPG181B23.6 DGKE ZNF726 CYP2E1 CCDC196 HAT1 STPG4 GTF3C2 ZC3HAV1L RPS12P20 RP11-260N14.1 ZNF511-PRAP1 PBOV1 USP10 CDC42SE2 RP11-849H4.2 SPATA1 SIGLEC8
CTSE PDCD5P2 PEX2 SCB-64M4.1 RP11-631M21.7 COIL DMKN KRIT1 EIF2B1 RP11-114F3.5 MFSD8 IRAG2 OR7E59P RP3-415N12.1 SNAP23 SLC25A41 TSSK2 ABRAXAS1 ODAD2 AC093642.5 CH507-152C13.4 FAM111B ZNF681 ANAPC10 GPR52
RP11-347C12.1 PSMC2 FAM153A SLC6A20 PIAS1 CYP4A22 JKAMP INPP5D RP4-682C21.2 RPAP3 RP11-823P9.3 DTD2 STMN1P1 RP11-39E3.4 RP11-266L9.1 ABCA11P RP11-1415C14.3 MYRFL SETDB1 ANKRD49 ZNF227 SYCP1 KCNJ16 NDUFA3P1 RFX5
CTD-2017C7.3 MORC1 AC130709.1 PIP5K1A GTSF1 PRUNE1 TGDS RP11-343C2.7 ZNF429 TBX6 CLUHP3 DPY19L1P1 EPPIN ZNF485 HSP90AB7P TNFRSF13C OVCH2 SFXN4 IL5RA HNRNPCP7 RP5-1021I20.4 FNDC9 B3GALNT1P1 NOXRED1 RP11-208P4.1
GINS1 COPS5 ZNF724 RP3-405J10.5 RHBG RGS22 RP11-100G15.12 LMNTD1 AC079199.2 NDUFAF4P4 RP11-117N2.2 RP11-259P15.1 ASS1P12 KB-1205A7.1 TTLL6 RP11-972P1.8 CAPZA1 CYP4F62P AC068724.1 OR7A19P RAD17P2 H4C10P PRSS29P CFAP107 CPSF3
PTTG1P1 MRPL50 DBF4B SPC25 AC008264.4 CTC-457E21.4 RP11-277I20.2 RP11-187C18.3 AIFM1P1 RP11-795A2.3 PRLHR RPL7P25 KCNK12 GPR26 RP11-91P24.3 SLC29A2 RP1-131F15.2 TAF1L RP11-325L12.5 RP11-795A2.2 ZNF490 KATNBL1P3 LYPD8 GS1-124K5.2 AC004941.5
